GO term: phosphoribosyl 1,2-cyclic phosphate phosphodiesterase activity
Species: Escherichia coli K-12
Database: Gene Ontology annotations
Description: Catalysis of the reaction: alpha-D-ribose 1,2-cyclic phosphate 5-phosphate + H2O = alpha-D-ribose 1,5-bisphosphate + H+.
Identifier: GO:0103043
Parent terms: is a phosphoric diester hydrolase activity
Aspect: molecular function
Evidence codes: IBA biological aspect of ancestor; IDA direct assay; IEA electronic annotation

Genes annotated directly (1):
- phnP (5-phospho-alpha-D-ribosyl 1,2-cyclic phosphate phosphodiesterase): enables, IDA PMID:19366688; IEA; IBA
